Organism: Homo sapiens
Source: Enrichr library BioPlex 2017
Set type: proteins that physically interact with the named protein or belong to its complex
Resource: http://bioplex.hms.harvard.edu/

Genes (13):
P2RX2, VIPR2, FZD10, SLC18A1, FAF2, C5AR2, PTGER3, EFNB3, CLEC2D, SIGLECL1, NPY2R, TSPYL1, PTH1R

Gene list: EVI5L
